Organism: Canis lupus familiaris
Source: Gene Ontology annotations
Aspect: molecular function
Evidence codes: IBA biological aspect of ancestor; IEA electronic annotation

Genes annotated directly (1):
- CGAS: enables, IBA; IEA

GO term: 2',3'-cyclic GMP-AMP synthase activity
Catalysis of the reaction: ATP + GTP = 2 diphosphate + cyclic G-P(2'-5')A-P(3'-5') (cyclic 2',3' GAMP).
Identifier: GO:0061501
Synonyms: 2',3' cyclic GMP-AMP synthase activity; 2',3' cyclic-GMP-AMP synthase activity; cyclic 2',3' GAMP synthase activity
Parent terms: is a cyclic GMP-AMP synthase activity
